peptidyl-S-diacylglycerol-L-cysteine biosynthetic process from peptidyl-cysteine (GO:0018231)
Danio rerio, FishEnrichr library GO Biological Process 2018

Set type: genes annotated to a Gene Ontology biological process

Genes (25):
zdhhc23a, zdhhc9, zdhhc6, zdhhc3a, golga7bb, zdhhc23b, zdhhc3b, zgc:77880, zdhhc20b, zdhhc12b, zdhhc2, zdhhc1, zdhhc7, zdhhc20a, zdhhc12a, zdhhc21, zdhhc14, zdhhc24, zdhhc15a, zdhhc4, zdhhc15b, golga7ba, zdhhc18b, zdhhc22, golga7
